Organism: Homo sapiens
Source: Probes & Drugs

Targets (4):
- OXTR (oxytocin receptor): cellular pActivity 6.8
- PKM (pyruvate kinase M1/2): biochemical pActivity 4.6
- AVPR1A (arginine vasopressin receptor 1A): cellular pActivity 6.94
- NPSR1 (neuropeptide S receptor 1): biochemical pActivity 4.9

Compound: PD218355
